Set: V$NRF1 Q6
Species: Homo sapiens
Database: Enrichr library Genome Browser PWMs
Set type: genes with a predicted binding motif of a transcription factor near the promoter
Resource: http://hgdownload.cse.ucsc.edu/goldenPath/hg18/database/

Genes (265):
ABI2 ACOT13 ACTR1A ADAM10 ADO AFG2B AFG3L1P AIP ALG8 ARFGAP3 ARHGEF15 ARMC8 ARRB2 ASIC1 ASPNAT ATP6V1D ATXN2L ATXN7L2 BAG6 BC008967 BCKDHA BCL7A BTBD3 C21orf58 CACUL1
CBFB CBX6 CBY1 CCDC106 CCDC12 CCDC97 CCNI CCNJL CCR10 CCT3 CD320 CDK16 CDK2AP2 CENPBD1P CENPO CFL1 CHMP2A CIPC CKS2 CLGN CLOCK CNOT9 CNTNAP1 CNTROB COG6
COX7A2L CRK DAW1 DCTN5 DDIT3 DISP2 DNAJA1 DNAJC3 DNMT1 DOK6 E2F6 EDEM3 EID2 EID2B EIF1 EIF2S1 EIF3K EIF5A ESCO1 EXOG EXOSC5 FAM120C FAM13B FGF12 FGFR1OP2
FLJ14069 FMR1 FNBP4 FOXO4 FUS FUT8 FXR2 GABRB1 GABRB2 GOLGA1 GPATCH11 GRIN2B GTF2F1 HIBADH HILPDA HIS1 HMMR HNRNPH1 HNRNPL HOXC4 HOXC6 IFT80 INO80C INTS13 INTS2
INTS3 IRF2BPL JAG1 KANSL1L KCNK5 KDM2A KDM4C KDM5C LOC112869 LOC115950 LOC123872 LOC134492 LOC159090 LOC162427 LOC168850 LOC221143 LOC388272 LOC51315 LOC64744 LOC83693 LRP1 LSM12 MAGED1 MAGED2 MAGI1
MAP2K7 MAP4K1 MAP7D2 MAPT MARS1 MAZ MCRS1 MECP2 MEPCE MIB1 MOK MPDU1 MRI1 MRPL22 MRPL45 MRPS18B MRTFB MST1 MTFR1 MTRFR NAA25 NARF NDUFB8 NEK8 NF1
NFYA NNAT OARD1 PACRG PALB2 PALS1 PAQR4 PAXBP1 PCIF1 PCNT PDCD2L PDE7A PDRG1 PDXDC1 PGRMC2 PHAF1 PHC3 PHF1 PLEKHA1 PLOD3 POLA2 POLH POP7 POU2F1 POU4F2
PPME1 PPP1R10 PPP1R12A PPP1R15B PPP4R4 PREB PRKN PRPF6 PSD PSMA4 PTPN2 RAB10 RAB18 RAVER1 RBBP8 RC3 RHOA RILPL1 RNF111 RNF123 RPRD2 RTF1 RXRB SAMD10 SEC14L1
SEC24C SELENOI SENP7 SF1 SHMT2 SLC39A7 SMAD5 SMC4 SMG6 SMP1 SND1 SNRNP70 SNX12 SPINT2 SPOP SPRY4 SRR SRRM1 SRSF1 SRSF7 SRSF9 SSBP4 STX12 SUFU SYNGR4
TCTA TDP2 TEBP TECR THAP12 TMEM143 TMEM179 TMEM255A TMF1 TNKS2 TRAPPC1 TRIM28 TRIM39 TSACC TTLL4 TUBG1 TUBGCP4 U2AF2 UBAC2 UBE2K UQCC2 USF2 USO1 USP37 UXS1
VAT1 VAV3 WNT5A XPO5 XRCC1 YWHAE ZCWPW1 ZGRF1 ZNF248 ZNF286A ZNF287 ZNF428 ZNF638 ZNHIT1 ZSCAN29
